negative regulation of lipoprotein transport (GO:0140076)
Homo sapiens, miEAA, GO Annotations mature

microRNAs (2):
- hsa-miR-148a-3p
- hsa-miR-128-3p
